microRNA set: RP5-940J5.6
Species: Homo sapiens
Database: miEAA, NPInter mature

microRNAs (7):
hsa-miR-139-3p hsa-miR-370-3p hsa-miR-30d-3p hsa-miR-186-3p hsa-miR-30e-3p hsa-miR-140-3p hsa-miR-30b-3p
